Signature: Breast_Troester06_162genes_down_DOX-ME16C
Species: Homo sapiens
Database: GeneSigDB
Description: 162 negative significant genes in DOX-treated ME16C cells removed AGI_HUM1_OLIGO from probe id column  splitted right column into Description and GeneBank/RefSeq Id
Tissue: Breast
Study organism: Human
Platform: Agilent_Human1A
Source paper: PMID 17150101, TableS1g1

Genes (124):
- APOBEC3C (apolipoprotein B mRNA editing enzyme catalytic subunit 3C)
- SRGN (serglycin)
- PI4K2A (phosphatidylinositol 4-kinase type 2 alpha)
- GASK1B (golgi associated kinase 1B)
- RNASE7 (ribonuclease A family member 7)
- SAT1 (spermidine/spermine N1-acetyltransferase 1)
- TMEM144 (transmembrane protein 144)
- CHERP (calcium homeostasis endoplasmic reticulum protein)
- LIMK2 (LIM domain kinase 2)
- SNTG2 (syntrophin gamma 2)
- FNBP1 (formin binding protein 1)
- DNAJB6 (DnaJ heat shock protein family (Hsp40) member B6)
- AFG2B (AAA ATPase AFG2B)
- ZC3H7B (zinc finger CCCH-type containing 7B)
- CA7 (carbonic anhydrase 7)
- WNT5A (Wnt family member 5A)
- CASP1 (caspase 1)
- AC026703.1
- C1S (complement C1s)
- PSME2 (proteasome activator subunit 2)
- RTL8C (retrotransposon Gag like 8C)
- GABRQ (gamma-aminobutyric acid type A receptor subunit theta)
- DCAKD (dephospho-CoA kinase domain containing)
- EREG (epiregulin)
- FBXO32 (F-box protein 32)
- PTX3 (pentraxin 3)
- SMAD3 (SMAD family member 3)
- MSI2 (musashi RNA binding protein 2)
- CADM1 (cell adhesion molecule 1)
- BTG2 (BTG anti-proliferation factor 2)
- TPST2 (tyrosylprotein sulfotransferase 2)
- PLK2 (polo like kinase 2)
- CXCL8 (C-X-C motif chemokine ligand 8)
- CITED2 (Cbp/p300 interacting transactivator with ED-rich tail 2)
- IL6 (interleukin 6)
- ADGRF4 (adhesion G protein-coupled receptor F4)
- FUCA1 (alpha-L-fucosidase 1)
- CTSB (cathepsin B)
- ORAI2 (ORAI calcium release-activated calcium modulator 2)
- TPM1 (tropomyosin 1)
- MARCKS (myristoylated alanine rich protein kinase C substrate)
- PDGFA (platelet derived growth factor subunit A)
- MYBBP1A (MYB binding protein 1a)
- EHHADH (enoyl-CoA hydratase and 3-hydroxyacyl CoA dehydrogenase)
- DKK3 (dickkopf Wnt signaling pathway inhibitor 3)
- VAV3 (vav guanine nucleotide exchange factor 3)
- ANXA4 (annexin A4)
- GUCA2B (guanylate cyclase activator 2B)
- NPTX1 (neuronal pentraxin 1)
- ZMAT3 (zinc finger matrin-type 3)
- SPAG1 (sperm associated antigen 1)
- SESN1 (sestrin 1)
- SLC9A3 (solute carrier family 9 member A3)
- KDM5A (lysine demethylase 5A)
- LIPH (lipase H)
- SMOX (spermine oxidase)
- CDK10 (cyclin dependent kinase 10)
- ATOX1 (antioxidant 1 copper chaperone)
- ZFAND5 (zinc finger AN1-type containing 5)
- RPS27L (ribosomal protein S27 like)
- TCEAL1 (transcription elongation factor A like 1)
- NDUFC1 (NADH:ubiquinone oxidoreductase subunit C1)
- CDC42EP3 (CDC42 effector protein 3)
- TP53I3 (tumor protein p53 inducible protein 3)
- TRIM22 (tripartite motif containing 22)
- FBLN1 (fibulin 1)
- PSMD6 (proteasome 26S subunit, non-ATPase 6)
- H2AC6 (H2A clustered histone 6)
- BTG3 (BTG anti-proliferation factor 3)
- Z82188.1
- RGCC (regulator of cell cycle)
- TAP1 (transporter 1, ATP binding cassette subfamily B member)
- RPS6KA5 (ribosomal protein S6 kinase A5)
- SH3BGRL (SH3 domain binding glutamate rich protein like)
- TRPV5 (transient receptor potential cation channel subfamily V member 5)
- GDF15 (growth differentiation factor 15)
- BCL2L1 (BCL2 like 1)
- SVIL (supervillin)
- CEP250 (centrosomal protein 250)
- OSBPL11 (oxysterol binding protein like 11)
- H4C15 (H4 clustered histone 15)
- GPX1 (glutathione peroxidase 1)
- ZDHHC7 (zDHHC palmitoyltransferase 7)
- SPEF2 (sperm flagellar and cilia associated 2)
- DLC1 (DLC1 Rho GTPase activating protein)
- LRRK1 (leucine rich repeat kinase 1)
- ZNF362 (zinc finger protein 362)
- FBN1 (fibrillin 1)
- ADA (adenosine deaminase)
- TMEM40 (transmembrane protein 40)
- TIGAR (TP53 induced glycolysis regulatory phosphatase)
- WSB2 (WD repeat and SOCS box containing 2)
- TCEAL4 (transcription elongation factor A like 4)
- HPCAL1 (hippocalcin like 1)
- TMED1 (transmembrane p24 trafficking protein 1)
- MRPL33 (mitochondrial ribosomal protein L33)
- GRHL3 (grainyhead like transcription factor 3)
- FHL2 (four and a half LIM domains 2)
- CCN1 (cellular communication network factor 1)
- MEX3B (mex-3 RNA binding family member B)
- MMD (monocyte to macrophage differentiation associated)
- GNG11 (G protein subunit gamma 11)
- YPEL5 (yippee like 5)
- PLK3 (polo like kinase 3)
- FAP (fibroblast activation protein alpha)
- NCALD (neurocalcin delta)
- FDXR (ferredoxin reductase)
- TENT5A (terminal nucleotidyltransferase 5A)
- UGT3A1 (UDP glycosyltransferase family 3 member A1)
- TRIM21 (tripartite motif containing 21)
- PHYH (phytanoyl-CoA 2-hydroxylase)
- LAP3 (leucine aminopeptidase 3)
- GBX2 (gastrulation brain homeobox 2)
- PEPD (peptidase D)
- H2BC21 (H2B clustered histone 21)
- AMOTL2 (angiomotin like 2)
- HSD17B2 (hydroxysteroid 17-beta dehydrogenase 2)
- CYBRD1 (cytochrome b reductase 1)
- GAA (alpha glucosidase)
- NKRF (NFKB repressing factor)
- ADAMDEC1 (ADAM like decysin 1)
- SPRYD3 (SPRY domain containing 3)
- AMY1C (amylase alpha 1C)
- HMBS (hydroxymethylbilane synthase)
